# RISC-loading complex

Organism: Homo sapiens
Source: Harmonizome dataset GO Cellular Component Annotations 2023
Set type: cellular component
Association: gene-cellular component associations from curated gene annotations
Measurement: association by literature curation

A trimeric ribonucleoprotein complex that and is required for the formation of a mature RNA induced silencing complex (RISC). In humans the complex is composed of the endonuclease Dicer (DICER1) and TRBP (TARBP2) in association with the Argonaute protein Ago2 (EIF2C2/AGO2). Within the complex, Dicer and TRBP are required to process precursor miRNAs (pre-miRNAs) to mature miRNAs and then load them onto Ago2. Ago2 bound to the mature miRNA constitutes the minimal RISC and may subsequently dissociate from Dicer and TRBP. (Gene Ontology, GO_0070578)

Genes (8):
- DICER1 (dicer 1, ribonuclease III)
- AGO1 (argonaute RISC component 1)
- TARBP2 (TARBP2 subunit of RISC loading complex)
- AGO3 (argonaute RISC catalytic component 3)
- AGO4 (argonaute RISC component 4)
- AGO2 (argonaute RISC catalytic component 2)
- PRKRA (protein activator of interferon induced protein kinase EIF2AK2)
- DHX9 (DExH-box helicase 9)

Link: http://amigo.geneontology.org/amigo/term/GO:0070578
